Organism: Mus musculus
Source: Gene Ontology annotations
Aspect: biological process
Evidence codes: IEA electronic annotation; IMP mutant phenotype; ISO sequence orthology; NAS non-traceable author statement

Genes annotated directly (3):
- Gstp1 (glutathione S-transferase, pi 1): involved in, NAS PMID:18962899
- Adora1 (adenosine A1 receptor): involved in, ISO; IEA
- Ash1l (ASH1 like histone lysine methyltransferase): acts upstream of or within, IMP PMID:24012418

Genes annotated directly: involved in, ISO (5):
- Pparg (peroxisome proliferator activated receptor gamma)
- Nlrp3 (NLR family, pyrin domain containing 3)
- Ins2 (insulin II)
- Ins1 (insulin I)
- Il4 (interleukin 4)

Further genes annotated to more specific terms (8):
- Adcyap1 (adenylate cyclase activating polypeptide 1)
- Fcgr2b (Fc receptor, IgG, low affinity IIb)
- Npy5r (neuropeptide Y receptor Y5)
- Npy (neuropeptide Y)
- Selenos (selenoprotein S)
- Il20rb (interleukin 20 receptor beta)
- Spn (sialophorin)
- Npy1r (neuropeptide Y receptor Y1)

GO term: negative regulation of acute inflammatory response
Any process that stops, prevents, or reduces the frequency, rate, or extent of an acute inflammatory response.
Identifier: GO:0002674
Synonyms: down regulation of acute inflammatory response; down-regulation of acute inflammatory response; downregulation of acute inflammatory response
Parent terms: is a regulation of acute inflammatory response; is a negative regulation of inflammatory response
Regulates: negatively regulates acute inflammatory response
Child terms with annotated genes: negative regulation of acute inflammatory response to antigenic stimulus (8); negative regulation of acute inflammatory response to non-antigenic stimulus (1)
